quadriplegia
Rattus norvegicus, Alliance of Genome Resources disease annotations

Severe or complete loss of motor function in all four limbs which may result from BRAIN DISEASES; SPINAL CORD DISEASES; PERIPHERAL NERVOUS SYSTEM DISEASES; NEUROMUSCULAR DISEASES; or rarely MUSCULAR DISEASES. The locked-in syndrome is characterized by quadriplegia in combination with cranial muscle paralysis. Consciousness is spared and the only retained voluntary motor activity may be limited eye movements. This condition is usually caused by a lesion in the upper BRAIN STEM which injures the descending cortico-spinal and cortico-bulbar tracts.

Identifier: DOID:12835
Synonyms: flaccid quadriplegia; Flaccid Tetraplegia; Paralysis, Spinal, Quadriplegic; Quadriparesis; Quadriplegias; Spastic Quadriplegia
Parent terms: is a central nervous system disease; is a Paralysis
Child terms with annotated genes: neurodevelopmental disorder with poor growth, spastic tetraplegia, and hearing loss (1)
Evidence codes: IEA electronic annotation

Associated genes (1):
- Il6 (interleukin 6): implicated via orthology, IEA based on IL6 (Hsa)

Further genes annotated to more specific terms (1):
Psmc1
